Organism: Mus musculus
Source: MSigDB 2026.2.Mm, Mammalian Phenotype Ontology

Members (8):
Lbx1 Hoxb8 Runx3 Ptf1a Frzb L1cam Cntn2 Zic2

Set: MP_ABNORMAL_SPINAL_CORD_DORSAL_HORN_MORPHOLOGY
any structural anomaly of the pronounced, dorsolaterally oriented ridge of grey matter in each lateral half of the spinal cord
Exact source: MP:0006282
